Organism: Nakaseomyces glabratus CBS 138
Source: Candida Genome Database phenotype annotations

Genes whose perturbation gives this phenotype (1):
- STE12: null, haploid, classical genetics PMID:14622417

Phenotype: pseudohyphal growth: decreased
Growth in a pattern that occurs in conditions of nitrogen limitation and abundant fermentable carbon source. Cells become elongated, switch to a unipolar budding pattern, remain physically attached to each other, and invade the growth substrate.
